GO term: type B pancreatic cell development
Species: Canis lupus familiaris
Database: Gene Ontology annotations
Description: The process whose specific outcome is the progression of a type B pancreatic cell over time, from its formation to the mature structure. A type B pancreatic cell is a cell located towards center of the islets of Langerhans that secretes insulin.
Identifier: GO:0003323
Synonyms: pancreatic B cell development; pancreatic beta cell development
Parent terms: is a epithelial cell development; part of type B pancreatic cell differentiation
Aspect: biological process
Evidence codes: IEA electronic annotation

Genes annotated directly (3):
- BMP4 (bone morphogenetic protein 4): involved in, IEA
- CDK6 (cyclin dependent kinase 6): involved in, IEA
- PDPK1 (3-phosphoinositide dependent protein kinase 1): involved in, IEA
